regulation of axon extension (GO:0030516)
Caenorhabditis elegans, WormEnrichr library GO Biological Process AutoRIF

Set type: genes linked to the term through PubMed papers that mention both

Genes (36):
- daf-16 (Forkhead box protein O)
- egl-15 (Myoblast growth factor receptor egl-15;receptor protein-tyrosine kinase)
- eva-1 (Protein eva-1;SUEL-type lectin domain-containing protein)
- F46C5.9 (WD_REPEATS_REGION domain-containing protein)
- fsn-1 (F-box/SPRY domain-containing protein 1)
- gck-3 (Germinal center kinase 3)
- glo-4 (X-linked retinitis pigmentosa GTPase regulator homolog)
- gsa-1 (Guanine nucleotide-binding protein G(s) subunit alpha)
- hlh-16 (BHLH domain-containing protein)
- hlh-17 (Helix-loop-helix protein 17)
- hrg-11.3 (C-type LECtin)
- ifb-1 (Intermediate filament protein ifb-1)
- let-756 (Protein let-756)
- lig-4 (DNA ligase IV)
- madd-2 (E3 ubiquitin-protein ligase TRIM9)
- madd-4 (Protein madd-4)
- mls-2 (Homeobox protein mls-2)
- pros-1 (Homeobox protein prospero homolog 1)
- ptr-10 (SSD domain-containing protein)
- rpm-1 (E3 ubiquitin-protein ligase rpm-1)
- sax-3 (Protein sax-3)
- sem-5 (Sex muscle abnormal protein 5)
- tba-1 (Tubulin alpha chain)
- tbb-2 (Tubulin beta-2 chain)
- unc-31 (Calcium-dependent secretion activator)
- unc-33 (Amidohydrolase-related domain-containing protein;Protein unc-33)
- unc-40 (Netrin receptor unc-40)
- unc-5 (Netrin receptor unc-5)
- unc-53 (Adapter protein unc-53;Calponin-homology (CH) domain-containing protein)
- unc-59 (Septin)
- unc-6 (Netrin unc-6)
- unc-61 (Septin;Septin-type G domain-containing protein)
- unc-64 (Syntaxin-1A homolog)
- unc-73 (CRAL-TRIO domain-containing protein;DH domain-containing protein;Rho guanine nucleotide exchange factor 26;Triple functional domain protein)
- unc-75 (RRM domain-containing protein)
- vab-3 (Paired box protein 6 homolog)
